coenzyme A biosynthetic process
Schizosaccharomyces pombe, Gene Ontology annotations

The chemical reactions and pathways resulting in the formation of coenzyme A, 3'-phosphoadenosine-(5')diphospho(4')pantatheine, an acyl carrier in many acylation and acyl-transfer reactions in which the intermediate is a thiol ester.

Identifier: GO:0015937
Synonyms: CoA biosynthesis; coenzyme A anabolism; coenzyme A biosynthesis; coenzyme A formation; coenzyme A synthesis
Parent terms: is a coenzyme A metabolic process; is a sulfur compound biosynthetic process; is a purine-containing compound biosynthetic process; is a nucleoside phosphate biosynthetic process
Aspect: biological process
Evidence codes: IBA biological aspect of ancestor; IC inferred by curator; IEA electronic annotation; IMP mutant phenotype

Genes annotated directly (5):
- hal3 (thymidylate synthase): involved in, IC PMID:23962284
- ptk1 (Fbl-like pantothenate kinase): involved in, IEA; IBA
- cab4 (cytidylyltransferase): involved in, IBA
- cab5 (dephospho-CoA kinase): involved in, IEA; IBA
- ppc1 (phosphopantothenate-cysteine ligase): involved in, IMP PMID:23091701; IBA; IEA
